# Intranuclear inclusion bodies

Organism: Homo sapiens
Source: Human Phenotype Ontology gene annotations

Inclusion bodies (deposits of stainable material, usually misfolded proteins) localized in the nucleus.

Genes with this phenotype in their diseases (1):
- NOTCH2NLC (notch 2 N-terminal like C): essential tremor 6 (OMIM:618866); oculopharyngodistal myopathy 3 (OMIM:619473); neuronal intranuclear inclusion disease (OMIM:603472)

Further genes annotated to more specific terms (1):
- PABPN1 (poly(A) binding protein nuclear 1)

Identifier: HP:0020068
Parent terms: is a Pathological inclusion body by subcellular location
Child terms with annotated genes: Muscle fiber intranuclear inclusion bodies (1)
